RHOXF2B (Rhox homeobox family member 2B)
Homo sapiens, ChEA3 tissue library, brain

Content: genes co-expressed with the factor in samples of this tissue

Co-expressed genes (300):
RP11-567B20.1, RP11-359P18.2, AC010468.3, AC004062.2, CRIPTOP1, RP5-905H7.4, RP11-536P16.8, RP11-586K12.5, CTD-2267G17.2, RP11-373D7.1, KRTAP9-7, RP11-536C10.2, LA16C-60G3.5, RP1-43O17.2, USP9YP12, AC127391.3, RP11-539D10.1, CTD-2526L21.2, GS1-466O4.5, RP11-468N14.4, MRPS17P5, RP11-485B17.5, RP11-626K17.2, LL22NC03-102D1.16, OR7G15P,
USP9YP33, KRTAP9-10P, FABP5P13, RP6-166C19.22, AC006070.12, RP5-1021I20.7, ZNF736P2Y, PNPLA4P1, CTD-2054H24.1, ZYXP1, SPRR2C, AC010141.6, RP11-31A23.1, RP11-564H18.1, AF196972.10, CTD-3216D2.4, RP1-249C1.1, RP11-163I18.2, IGHVIII-76-1, RP11-483E23.5, IGHJ1P, IGLV3-30, AC005042.1, AC006499.9, AC008622.1,
AC010518.2, AC011380.1, AC012363.1, AC016734.1, AC022210.1, AC026449.1, AC055866.1, AC063956.1, AC063956.2, AC069499.1, AC073130.2, AC098784.1, AC104581.1, AC105009.1, AL135842.1, AL138751.1, AL158839.1, AL162426.1, AL356135.1, AP001888.1, CH17-184J24.5, CR759815.1, CR847794.1, CT476828.15, CT476828.7,
CT476828.8, GU182339.12, GU182339.6, GU182343.5, GU182347.12, GU182352.6, GU182354.3, GU182354.5, GU182358.3, IGHD1-1, IGHD1-14, IGHD1-20, IGHD1-26, IGHD1-7, IGHD1OR15-1A, IGHD1OR15-1B, IGHD2-15, IGHD2-2, IGHD2-21, IGHD2-8, IGHD3-16, IGHD3-22, IGHD3-3, IGHD3-9, IGHD4-11,
IGHD4-17, IGHD4-23, IGHD4-4, IGHD4OR15-4A, IGHD4OR15-4B, IGHD5-12, IGHD5-18, IGHD5-24, IGHD5-5, IGHD5OR15-5A, IGHD5OR15-5B, IGHD6-13, IGHD6-19, IGHD6-25, IGHD6-6, IGHD7-27, IGHVIII-22-2, MICG, NMTRS-TGA3-1, RP1-66C13.2, RP11-145M9.2, RP11-157B13.10, RP11-324E6.8, RP11-467N20.8, RP4-655C5.7,
RP6-166C19.18, RP6-166C19.23, TEX28P1, TEX28P2, TRBD1, TRDD1, TRDD2, TRDD3, USP9YP24, VN1R105P, WI2-1043J20.1, XXBAC-BCX105G6.11, ZNF736P12Y, GU182353.5, GU182355.5, IGHD2OR15-2A, IGHD2OR15-2B, RP11-864G5.8, RP11-483E23.10, RP11-1437A8.2, GU182360.3, ELOCP12, ELOCP6, AC078974.2, AL049872.1,
RP11-434J24.3, RP11-395E19.5, RP11-586K12.7, KRT18P53, RP11-632K21.6, RP11-453N3.7, AC018902.1, TSPY16P, CH17-184J24.3, CH17-184J24.4, CH17-220P3.1, CH17-220P3.2, CH17-220P3.3, AC007322.5, REXO1L9P, RP11-413N13.1, TSPY18P, TSPY19P, AC006335.10, TRBJ2-1, IGLJ4, IGKV2-36, RP11-17E15.1, RP11-651H2.1, ELOCP35,
MTND1P1, RP11-468N14.3, TSPY21P, RP11-19P22.3, RP11-284H12.1, RP11-429G17.2, RP11-736K12.1, RP11-552E4.4, RP6-166C19.17, RP6-166C19.20, AC007967.2, IGHVII-67-1, IGHVIII-67-3, RP11-105L10.1, AC009121.1, RP11-790L1.3, IGKV2D-36, RP11-147B8.3, IGHVIII-26-1, RP3-433G13.1, LCE3B, KRTAP9-11P, IGHV3-65, IGHV1-14, REXO1L4P,
HSFY7P, HSFY8P, AC010518.3, RP11-373F14.1, RP11-726G23.6, IGHJ2P, MTND2P3, RAB9AP1, RAB9AP3, RP11-56L13.6, ELOCP10, ELOCP34, IGKV2-4, RP11-443C10.3, IGHVII-65-1, RP11-417P24.1, RP11-390C19.1, RPL37P21, IGHV1OR16-2, RP11-448N11.3, USP9YP32, USP9YP7, ABC12-47043100G14.2, RP11-726G23.3, RP11-467N20.11,
RP11-303G3.10, CT47A6, RP11-432M8.4, RP11-536C10.22, IGHVIII-5-2, MTND3P24, PLCE1P1, RFPL4AP7, TRAPPC2P5, GEMIN2P1, IGHV1-68, CDY2B, ZNF736P4Y, TSPY25P, RP11-157B13.1, RP11-157B13.14, RP11-373F14.2, MTND3P20, HSFY6P, RP11-575N15.1, IGKV3D-31, RP11-27G13.5, AC010655.1, RP11-32B5.4, ELOCP13,
RP11-340I6.11, RP5-1004I9.2, RP11-378N18.1, RP11-338N12.1, RP11-366N18.5, TRAPPC2P8, IGKV2-18, IGHJ3P, RP11-1O2.2, RP1-300I2.3, RPL7AP13, IGLV3-17, RP11-485B17.3, RP11-313I2.8, DUX4L1, DUX4L2, DUX4L3, DUX4L5, DUX4L6, RP11-408E5.8, PRR20FP, CTHRC1P1, RP11-75A5.1, HPRT1P3, LL22NC03-23C6.15,
RP13-77O11.12, GU182338.2, IGKV1OR2-11, IGKV1OR2-9, RP5-1193P9.2, RP4-655L22.5, IGHV3-50, PHKG1P4, IGHVII-53-1, RP11-380N8.6, RP11-539E17.3, DASS-397D15.5, RP11-432L12.1, GS1-388B5.8, RP3-380C13.2, IGHEP1, IGHD3OR15-3A, IGHD3OR15-3B, RCC2P2, RP11-510N19.3, AC003958.6, CH17-60O17.6, IGKV3-31, RBMY2UP, AC006445.1
